HPO Gene-Disease Associations
Organism: Homo sapiens
Source: Harmonizome
Phenotype-causing gene mutations of human phenotypes from disease knowledgebases

hypoargininemia: ASL, ASS1, CPS1
  A decreased concentration of arginine in the blood. (Human Phenotype Ontology, HP_0005961)
hypersplenism: GBA1, HBB, NOTCH1
horner syndrome: NME1
tenesmus: GLA
  A repeated, painful urge to defecate without excreting stool. (Human Phenotype Ontology, HP_0012702)
hemeralopia: GRM6, NR2E3, NYX, SAG
  A visual defect characterized by the inability to see as clearly in bright light as in dim light. The word hemeralopia literally means day blindness. (Human Phenotype Ontology, HP_0012047)
anisopoikilocytosis: SC5D
  A type of poikilocytosis characterized by the presence in the blood of erythrocytes of varying sizes and abnormal shapes. (Human Phenotype Ontology, HP_0004823)
trichiasis: GJB2
  Inversion and rubbing of the eyelashes against the globe of the eye. (Human Phenotype Ontology, HP_0001128)
hypomethioninemia: MMACHC, MMADHC, MTR, MTRR
  A decreased concentration of methionine in the blood. (Human Phenotype Ontology, HP_0003658)
iridodonesis: CHRDL1, LTBP2
  Tremulousness of the iris on movement of the eye, occurring in subluxation of the lens. (Human Phenotype Ontology, HP_0100693)
hypertyrosinemia: FAH, HPD, TAT
hyperbetalipoproteinemia: LCAT, SMPD1, TTPA
  A familial hyperlipidemia characterized by very high levels of low-density lipoprotein (LDL) and early cardiovascular disease. (Human Disease Ontology, DOID_13810)
sirenomelia: AKT1, DACT1, FGF20, ITGA8, PTEN, RET
  A developmental defect in which the legs are fused together. (Human Phenotype Ontology, HP_0010497)
cystathioninuria: CTH, LMBRD1, MMACHC
  An elevated urinary concentration of cystathionine. (Human Phenotype Ontology, HP_0003153)
anisocytosis: ACTN1, CDIN1, CDAN1, GATA1, UMPS
  Abnormally increased variability in the size of erythrocytes. (Human Phenotype Ontology, HP_0011273)
hypermetric saccades: ANO10, TPP1
  A saccade that overshoots the target with the dynamic saccade. (Human Phenotype Ontology, HP_0007338)
globozoospermia: DPY19L2
  Any structural anomaly of the acrosome resulting in a round sperm head. (Human Phenotype Ontology, HP_0012205)
monocytosis: ELANE, G6PC3, GFI1
  An increased number of circulating monocytes. (Human Phenotype Ontology, HP_0012311)
colpocephaly: HCCS, KAT6B, TUBA8
  Colpocephaly is an anatomic finding in the brain manifested by occipital horns that are disproportionately enlarged in comparison with other parts of the lateral ventricles. (Human Phenotype Ontology, HP_0030048)
hypocholesterolemia: CCT5, DHCR7, HSD3B7, PEX12, PMM2, SAR1B
  An decreased concentration of cholesterol in the blood. (Human Phenotype Ontology, HP_0003146)
leukocoria: ATOH7, RB1, TINF2
phosphoethanolaminuria: ALPL
  An increased concentration of phosphoethanolamine in the urine. (Human Phenotype Ontology, HP_0003239)
tritanomaly: NR2E3, OPA1, OPN1SW
  Difficulty distinguishing between yellow and blue, possible related to dysfunction of the S photopigment. (Human Phenotype Ontology, HP_0000552)
tetraamelia: WNT3
  Amelia of all four limbs. (Human Phenotype Ontology, HP_0003057)
bimanual synkinesia: ANOS1, KNL1, CEP152, CREBBP, DCC, GDF6
  Mirror hand movements. (Human Phenotype Ontology, HP_0001335)
hyperapobetalipoproteinemia: ABCG5, ABCG8
  Hyperapobetalipoproteinemia is defined as the combination of a normal low density lipoprotein (LDL) cholesterol in the face of an increased LDL apolipoprotein B (apoB) protein. (Human Phenotype Ontology, HP_0008158)
paranoia: CPOX, ECM1, SNCA, TBP, TBX1
  A persecutory delusion of supposed hostility of others. (Human Phenotype Ontology, HP_0011999)
intraretinal exudate: NDP
  Retinal exudate within the retinal tissue itself. (Human Phenotype Ontology, HP_0007989)
pursed lips: HSPG2, LIFR, MYH3
  An abnormality of the appearance of the face caused by constant contraction of the lips leading to a puckered or pursed appearance. (Human Phenotype Ontology, HP_0000205)
keloids: APC, CREBBP
  Presence of one or more keloids. A keloid is a sharply elevated, irregularly shaped, progressively enlarging scar resulting from formation of excessive amounts of collagen in the dermis during connective tissue repair. (Human Phenotype Ontology, HP_0010562)
hypermagnesemia: AP2S1, CASR, GNA11
  An abnormally increased magnesium concentration in the blood. (Human Phenotype Ontology, HP_0002918)
